MIR600HG (Homo sapiens): relations recorded in curated interaction databases

MIR600HG interacts with APEX1 (BioGRID) [PMID 28986522]; ELAVL1 (BioGRID) [PMID 19322201].